Organism: Homo sapiens
Source: Alliance of Genome Resources disease annotations
Evidence codes: IAGP association of genotype and phenotype

Associated genes (1):
- C14orf39 (chromosome 14 open reading frame 39): implicated, IAGP

Disease: primary ovarian insufficiency 18
A primary ovarian insufficiency characterized by irregular menstrual cycles and cessation of menstruation in the third decade of life that has material basis in homozygous or compound heterozygous mutation in C14orf39 on chromosome 14q23.1.
Identifier: DOID:0112269
Synonyms: POF18; premature ovarian failure 18
Parent terms: is a autosomal recessive disease; is a primary ovarian insufficiency
